Organism: Canis lupus familiaris
Source: Gene Ontology annotations
Aspect: biological process
Evidence codes: IEA electronic annotation

Genes annotated directly: involved in, IEA (7):
- PAWR (pro-apoptotic WT1 regulator)
- TRIM32 (tripartite motif containing 32)
- SFRP1 (secreted frizzled related protein 1)
- MED25 (mediator complex subunit 25)
- PEX2 (peroxisomal biogenesis factor 2)
- DAB2IP (DAB2 interacting protein)
- TP53INP1 (tumor protein p53 inducible nuclear protein 1)

GO term: negative regulation of fibroblast proliferation
Any process that stops, prevents, or reduces the frequency, rate or extent of multiplication or reproduction of fibroblast cells.
Identifier: GO:0048147
Synonyms: down regulation of fibroblast proliferation; down-regulation of fibroblast proliferation; downregulation of fibroblast proliferation
Parent terms: is a negative regulation of cell population proliferation; is a regulation of fibroblast proliferation
Regulates: negatively regulates fibroblast proliferation
